# Nucleic Acid Metabolic Process (GO:0090304)

Organism: Homo sapiens
Source: Enrichr library GO Biological Process 2026
Set type: genes annotated to a Gene Ontology biological process
Resource: http://www.geneontology.org/

Genes (24):
- DNTT (DNA nucleotidylexotransferase)
- EXD2 (exonuclease 3'-5' domain containing 2)
- RBFOX2 (RNA binding fox-1 homolog 2)
- TREX2 (three prime repair exonuclease 2)
- DNASE1L1 (deoxyribonuclease 1 like 1)
- SETMAR (SET and mariner transposase domain methyltransferase)
- DDX54 (DEAD-box helicase 54)
- ENPP1 (ectonucleotide pyrophosphatase/phosphodiesterase 1)
- ATXN2 (ataxin 2)
- WDR74 (WD repeat domain 74)
- DNASE1L2 (deoxyribonuclease 1 like 2)
- DDX24 (DEAD-box helicase 24)
- DNASE1L3 (deoxyribonuclease 1L3)
- TREX1 (three prime repair exonuclease 1)
- PDE12 (phosphodiesterase 12)
- WRN (WRN RecQ like helicase)
- RAN (RAN, member RAS oncogene family)
- ANKLE1 (ankyrin repeat and LEM domain containing 1)
- KPNA2 (karyopherin subunit alpha 2)
- DXO (decapping exoribonuclease)
- RECQL5 (RecQ like helicase 5)
- POLG (DNA polymerase gamma, catalytic subunit)
- TOPBP1 (DNA topoisomerase II binding protein 1)
- XRN2 (5'-3' exoribonuclease 2)
